Disease: Frontorhiny
Species: Homo sapiens
Database: Orphanet rare diseases and associated genes
Description: A rare frontonasal dysplasia characterized by hypertelorism, wide nasal bridge, broad columella, widened philtrum, widely separated narrow nares, poor development of nasal tip, midline notch of the upper alveolus, columella base swellings and a low hairline. Additional features reported in some include upper eyelid ptosis and midline dermoid cysts of craniofacial structures and philtral pits or rugose folding behind the ears.
Identifier: ORPHA:391474
Parent terms: is a Frontonasal dysplasia; is a Median facial cleft; is a Genetic facial cleft

Associated genes (1):
- ALX3 (ALX homeobox 3): disease-causing germline mutation(s) (loss of function), PMID:19409524
